# phosphatidylserine exposure on blood platelet

Organism: Rattus norvegicus
Source: Gene Ontology annotations
Aspect: biological process
Evidence codes: IEA electronic annotation; ISO sequence orthology

A phospholipid scrambling process that results in the appearance of phosphatidylserine on the surface of activated blood platelets, and triggers the clotting system.

Genes annotated directly (1):
- Ano6 (anoctamin 6): involved in, IEA; ISO

Identifier: GO:0097045
Parent terms: is a plasma membrane phospholipid scrambling; is a positive regulation of blood coagulation
